Organism: Sus scrofa
Source: Gene Ontology annotations
Aspect: biological process
Evidence codes: IBA biological aspect of ancestor; IEA electronic annotation

Genes annotated directly (4):
- CTNNBIP1 (catenin beta interacting protein 1): involved in, IEA
- HEY2 (hes related family bHLH transcription factor with YRPW motif 2): involved in, IEA
- MYC (MYC proto-oncogene, bHLH transcription factor): involved in, IEA
- ZNF451 (zinc finger protein 451): involved in, IBA; IEA

Further genes annotated to more specific terms (1):
HMGB1

GO term: negative regulation of transcription initiation by RNA polymerase II
Any process that decreases the rate, frequency or extent of a process involved in starting transcription from an RNA polymerase II promoter.
Identifier: GO:0060633
Synonyms: negative regulation of transcription initiation from RNA polymerase II promoter
Parent terms: is a negative regulation of transcription by RNA polymerase II; is a regulation of transcription initiation by RNA polymerase II; is a negative regulation of DNA-templated transcription initiation
Regulates: negatively regulates transcription initiation at RNA polymerase II promoter
Child terms with annotated genes: negative regulation of RNA polymerase II transcription preinitiation complex assembly (1)
